Organism: Homo sapiens
Source: Rat Genome Database disease ontology annotations
Evidence codes: IAGP association of genotype and phenotype

Genes annotated directly (1):
- POLA1 (DNA polymerase alpha 1, catalytic subunit): IAGP from ClinVar; IAGP from OMIM; IAGP from ClinVar PMID:25741868; 2 more

Disease: Van Esch-O'Driscoll syndrome
A syndromic X-linked intellectual disability characterized by variable degrees of intellectual disability, moderate to severe short stature, microcephaly, hypogonadism, and variable congenital malformations that has material basis in hemizygous mutation in the POLA1 gene on chromosome Xp22.1-p21.3.
Identifier: DOID:0111840
Synonyms: MENTAL RETARDATION, X-LINKED, SYNDROMIC, VAN ESCH-O'DRISCOLL TYPE; MRXSVEOD; VEODS; X-LINKED INTELLECTUAL DISABILITY, VAN ESCH TYPE
Parent terms: is a syndromic X-linked intellectual disability; is a X-linked recessive disease
